# Fibro-adipogenic progenitor cell, Muscle

Organism: Mus musculus
Source: CellMarker 2.0
Tissue: Muscle
Condition: normal

Marker genes (7):
- Pdgfra (platelet derived growth factor receptor, alpha polypeptide): experiment (PMID 35439171)
- Dpp4 (dipeptidylpeptidase 4): experiment (PMID 35439171)
- Ccl7 (C-C motif chemokine ligand 7): experiment (PMID 35439171)
- Tnc (tenascin C): experiment (PMID 35439171)
- Ly6a (lymphocyte antigen 6 family member A): experiment (PMID 35439171)
- Cxcl5 (C-X-C motif chemokine ligand 5): experiment (PMID 35439171)
- Ccn4 (cellular communication network factor 4): reported as Wisp1; experiment (PMID 35439171)

Papers: An estrogen-sensitive fibroblast population drives abdominal muscle fibrosis in an inguinal hernia mouse model. JCI insight 2022 (PMID 35439171)
